Organism: Mus musculus
Source: Rat Genome Database disease ontology annotations
Evidence codes: IAGP association of genotype and phenotype; ISO sequence orthology

Genes annotated directly (1):
- Adamtsl4 (ADAMTS-like 4): IAGP from MouseDO; ISO from OMIM; ISO from ClinVar PMID:20564469

Disease: autosomal recessive isolated ectopia lentis 2
An isolated ectopia lentis that has material basis in homozygous or compound heterozygous mutation in the ADAMTSL4 gene on chromosome 1q21.
Identifier: DOID:0111149
Synonyms: ECTOL2; Isolated Ectopia Lentis, Autosomal Recessive
Parent terms: is a autosomal recessive disease; is a isolated ectopia lentis
